hereditary spastic paraplegia 83
Homo sapiens, Alliance of Genome Resources disease annotations

A hereditary spastic paraplegia characterized by progressive lower limb spasticity resulting in gait instability that has material basis in homozygous or compound heterozygous mutation in the HPDL gene on chromosome 1p34.1.

Identifier: DOID:0112346
Synonyms: spastic paraplegia 83 autosomal recessive; SPG83
Parent terms: is a autosomal recessive disease; is a hereditary spastic paraplegia
Evidence codes: IAGP association of genotype and phenotype

Associated genes (1):
- HPDL (4-hydroxyphenylpyruvate dioxygenase like): implicated, IAGP
